microRNA set: CPSF3L
Species: Homo sapiens
Database: miEAA, NPInter precursor

microRNAs (5):
hsa-mir-210, hsa-mir-24-1, hsa-mir-320a, hsa-mir-99a, hsa-mir-99b
